GO term: RNA 7-methylguanosine cap binding
Species: Candida albicans SC5314
Database: Gene Ontology annotations
Description: Binding to a 7-methylguanosine group added cotranscriptionally to the 5' end of RNA molecules transcribed by polymerase II.
Identifier: GO:0000340
Synonyms: RNA m7G cap binding
Parent terms: is a RNA cap binding
Aspect: molecular function
Evidence codes: IBA biological aspect of ancestor; IEA electronic annotation

Genes annotated directly (4):
- CAALFM_C503100CA (uncharacterized protein): enables, IEA
- CAALFM_C504290CA (uncharacterized protein): enables, IBA
- CAALFM_C701190WA (5'-(N(7)-methyl 5'-triphosphoguanosine)-(mRNA) diphosphatase): enables, IEA; IBA
- EIF4E (translation initiation factor eIF4E): enables, IBA
